microRNA set: NONHSAG045146
Species: Homo sapiens
Database: miEAA, NPInter mature

microRNAs (3):
hsa-miR-188-3p, hsa-miR-340-5p, hsa-miR-6866-3p
